HOXC9 (homeobox C9)
Homo sapiens, ChEA3, Enrichr query co-occurrence library

Content: the 300 genes that most often appear with the factor in gene lists submitted for enrichment analysis

Co-occurring genes (299):
HOXC6, HOXC10, HOXC8, HOXC4, HOXA10, HOXA9, HOXB7, HOXC5, HOXB6, HOXA5, HOXD8, NR2F2, HOXB9, HOXB3, HOXB8, HOXA7, TINAGL1, FOXC1, BHLHE40, HOXB5, TGFBI, HOXD9, HOXD10, AURKB, OSER1,
SIX1, HOXB4, PXDN, HOXC13, HOXB2, HOXC11, WNT5A, CCN1, EGR1, PITX2, FOS, PITX1, CXCL10, TWIST1, IRX3, HOXA3, COL1A1, TBX15, DLEC1, DDR2, OSR2, PCDHB16, IGFBP3, FOXD1, SHOX2,
NR2F1, NCOA3, PDGFRA, TIMP3, HOXD11, IGFBP5, CYP1B1, GATA3, EN1, MLF2, CCN2, MSX1, TBX2, SOX9, MECOM, PTP4A3, LOXL2, HOOK2, HOXA11, EBF1, SERPINB8, COL5A1, FOXC2, PRRX1, PLAU,
GATA6, GDF15, TBX3, CSTB, HMGA2, DLX1, IGF2, FST, KLF4, ADAM12, HHAT, ATF3, CDKN2A, FZD2, TFAP2A, EFNA2, ADM, EDN1, PLPPR3, COL3A1, CCL2, GATA2, MRTFA, MAFB, CXCL12,
ZIC2, NFIA, COL1A2, PRSS23, ALDH1A3, HOXA2, CDKN1A, BMP4, THBS1, LHX2, HOXA4, CCND1, ETS1, KIF26B, DKK1, ZIC1, SIM2, SEMA3C, PPARG, GATD3, HTRA1, FOXF1, ID3, FBN1, EBF2,
SNAI2, PXMP2, KRT19, ZBTB16, MEIS1, FADS1, LOX, NPRL3, NFATC1, HOOK1, TNC, HIC1, MSX2, KRT7, TBX18, SOX4, JUN, COL4A1, IGFBP6, TAGLN, MEIS2, LPAR1, COL4A2, HSPB1, CELSR1,
EGR2, FOXA1, EMX2, COL5A2, COL12A1, HOXD4, SLIT2, TGFB2, TWIST2, HOXB13, CD248, SOX2, ACTA2, IGFBP2, HOXD3, CPA4, FHL2, ALDH1A2, FOSL1, JUNB, FOXF2, INHBA, ADAMTS1, THBD, CCN4,
HEY1, ETV4, SMIM29, COL6A3, PMEPA1, TGFBR3, LOXL1, LEF1, EBF3, DLK1, VDR, SERPINE1, SFRP2, SOX6, CEBPA, TGFB1I1, HAND2, IRX5, THBS2, ONECUT2, GADD45B, SORCS2, MME, CCND2, CCDC80,
SFRP1, FGFR1, POSTN, COL18A1, CXCL14, MYC, LRIG1, NRN1, DAB2, NPPC, ZFHX4, CAV1, HOXA1, ZFHX3, EYA4, CDH11, LTBP1, INHBB, EMP1, FZD9, MMP2, C1QTNF1, RHOB, PLXNA1, VIM,
ZEB2, GREM1, SPARC, RUNX2, HLX, NFIB, SLC6A2, SOX11, FLNC, UNC5B, SERTAD4, HOXA6, FGFR2, COL6A2, LGALS3, MYLK, LGALS1, IRS1, CXXC1, H19, LGALSL, AHNAK, EYA2, MYL9, HSPB8,
MEST, FLI1, DUSP6, STC2, ALX4, ID1, DPYSL2, ANKRD1, PTGS2, MMP9, TMEM119, LPL, IGFBP4, NR4A2, PTX3, ERRFI1, DUSP4, SGK1, DCN, COLEC12, CD44, PLAT, AEBP1, SERPINE2, DLX2,
COL16A1, FBLN2, MGP, TSHZ3, PCOLCE2, SOCS2, ID2, MMP14, DUSP12, POLR2D, IFIT3, FLT1, CDX2, NNMT, MSRB3, GJB2, CNTN1, HOXA13, LUM, COL2A1, GSN, CYP26B1, TNS3, F2R
